Organism: Homo sapiens
Source: Harmonizome dataset HMDB Metabolites of Enzymes
Set type: metabolite
Association: protein-metabolite associations by manual literature curation
Measurement: association by literature curation

Genes (34):
- APOA1 (apolipoprotein A1)
- APOA4 (apolipoprotein A4)
- APOA5 (apolipoprotein A5)
- APOB (apolipoprotein B)
- APOC3 (apolipoprotein C3)
- APOE (apolipoprotein E)
- CD36 (CD36 molecule (CD36 blood group))
- CEL (carboxyl ester lipase)
- CES1 (carboxylesterase 1)
- CETP (cholesteryl ester transfer protein)
- CPT1A (carnitine palmitoyltransferase 1A)
- CPT1B (carnitine palmitoyltransferase 1B)
- CPT2 (carnitine palmitoyltransferase 2)
- DGAT1 (diacylglycerol O-acyltransferase 1)
- DGAT2 (diacylglycerol O-acyltransferase 2)
- LIPA (lipase A, lysosomal acid type)
- LIPC (lipase C, hepatic type)
- LIPE (lipase E, hormone sensitive type)
- LIPF (lipase F, gastric type)
- LIPG (lipase G, endothelial type)
- LPL (lipoprotein lipase)
- MGLL (monoglyceride lipase)
- MOGAT1 (monoacylglycerol O-acyltransferase 1)
- MOGAT2 (monoacylglycerol O-acyltransferase 2)
- MOGAT3 (monoacylglycerol O-acyltransferase 3)
- MTTP (microsomal triglyceride transfer protein)
- P4HB (prolyl 4-hydroxylase subunit beta)
- PLB1 (phospholipase B1)
- PNLIP (pancreatic lipase)
- PNLIPRP1 (pancreatic lipase related protein 1)
- PNLIPRP2 (pancreatic lipase related protein 2 (gene/pseudogene))
- PNPLA3 (patatin like domain 3, 1-acylglycerol-3-phosphate O-acyltransferase)
- PNPLA4 (patatin like domain 4, phospholipase and triacylglycerol lipase)
- SLC27A1 (solute carrier family 27 member 1)

Set: TG(20:2n6/20:0/20:4(8Z,11Z,14Z,17Z))
Link: http://www.hmdb.ca/metabolites/HMDB53324
